# trehalose

Organism: Homo sapiens
Source: DSigDB
Evidence: text mining of abstracts

Genes named with it (30):
- AURKB (aurora kinase B): PMID 23735508, 20139731, 21487010, 21534971, 21394451, 22058405
- PR@: PMID 21034745, 21279642, 20484519, 23863506, 20097191, 22711602
- CFB (complement factor B): PMID 20459751, 22407762, 24615496, 23805150, 24957027
- TRAPPC9 (trafficking protein particle complex subunit 9): PMID 22020464, 21600251, 24333249, 21812471, 23815939, 22355243
- TPSAB1 (tryptase alpha/beta 1): PMID 21380777, 23334305, 21252202, 21598083, 22129196, 20659274
- BBS9 (Bardet-Biedl syndrome 9): PMID 24000741, 21972013, 20723693, 24198668, 23852153, 23722502
- CSN2 (casein beta): PMID 20683657, 22020816, 20438836, 19661497, 21335504, 24436064
- ATP8A2 (ATPase phospholipid transporting 8A2): PMID 24391959, 23000474, 20624735, 20615529, 19878365, 21277718
- SLC25A16 (solute carrier family 25 member 16): PMID 22138032, 25016075, 23596101, 24727140, 25105022
- OPTN (optineurin): PMID 24610752, 22851503, 24740925, 21037064, 20965194, 20405036
- INS (insulin): PMID 22116763, 20502707, 20974844, 23754959, 20519207, 23994493
- HTT (huntingtin): PMID 24248470, 24412307, 24587280, 19908918, 24169003
- TREH (trehalase): PMID 22486994, 22901048, 21310069, 19958774, 23121215, 23341362
- NTHL1 (nth like DNA glycosylase 1): PMID 23597844, 22280966, 24248470, 20159575, 21243352, 24951963
- DSC2 (desmocollin 2): PMID 21766150, 19798753, 25016075, 21948456, 23774197, 24106679
- CASP3 (caspase 3): PMID 22763875, 24205233, 20172600, 24222107, 24530510, 24587280
- LDHA (lactate dehydrogenase A): PMID 21705593, 21847938, 19949793, 21803593, 24205233, 21626024
- ALB (albumin): PMID 22052699, 20572296, 21976136, 22745637, 23218394, 23329384
- MAP1LC3A (microtubule associated protein 1 light chain 3 alpha): PMID 23667480, 22707286, 24240988, 24587280, 23851366, 23810450
- PYGB (glycogen phosphorylase B): PMID 24909572, 21515730, 20799297, 24021648, 22848048, 20713411
- SLC7A1 (solute carrier family 7 member 1): PMID 24759299, 20081087, 23596101, 20233930, 21061124, 23143920
- MPO (myeloperoxidase): PMID 23325746, 23575967, 24381438, 22806017, 22317787
- REXO1L1P (REXO1 like 1, pseudogene): PMID 24644263, 24922533, 21570449, 20608985, 23354444, 23054783
- ASPA (aspartoacylase): PMID 23437349, 23158184, 24198400, 24240988, 23851366, 23997112
- NUP62 (nucleoporin 62): PMID 23644913, 24441414, 22689910, 24335841, 23667480, 24169003
- HBB (hemoglobin subunit beta): PMID 20146489, 20799749, 21421265, 24836636, 20146537, 23815939
- LYZ (lysozyme): PMID 22519420, 21116551, 23390573, 21488647, 22894179, 22038121
- PHETA1 (PH domain containing endocytic trafficking adaptor 1): PMID 21741990, 20093291, 21296930, 21279642, 23994493, 24957027
- SOD1 (superoxide dismutase 1): PMID 23032750, 24365749, 22902726, 21061124, 24441414, 22919850
- CYCS (cytochrome c, somatic): PMID 22172005, 24209631, 24222107, 24335841, 21963502
